# postnatal lethality

Organism: Rattus norvegicus
Source: Rat Genome Database, Mammalian Phenotype annotations

premature death anytime between the neonatal period and weaning age (Mus: P1 to approximately 3 weeks of age)

Genes whose perturbation gives this phenotype (2):
- Gnal (G protein subunit alpha L): PMID:31678405
- Golgb1 (golgin B1): PMID:21851869

Further genes annotated to more specific terms (1):
Fah

Identifier: MP:0002082
Synonyms: juvenile lethality; postnatal death; survival: postnatal lethality
Parent terms: is a lethality during fetal growth through weaning
Child terms with annotated genes: postnatal lethality, complete penetrance (1)
